# PMC4065264-supp G3.113.009936 TableS5.xls-Down-regulated Genes BIM-Ensemble Human ID

Organism: Homo sapiens
Source: Enrichr library Rummagene signatures
Set type: gene sets mined from supplementary tables of open-access papers
Resource: https://rummagene.com/

Labelled down (43):
- ACHE (acetylcholinesterase (Yt blood group))
- ADAM28 (ADAM metallopeptidase domain 28)
- ADAMDEC1 (ADAM like decysin 1)
- AKNAD1 (AKNA domain containing 1)
- AKT3 (AKT serine/threonine kinase 3)
- ALOX15 (arachidonate 15-lipoxygenase)
- AMOTL1 (angiomotin like 1)
- ANKH (ANKH inorganic pyrophosphate transport regulator)
- ASPHD2 (aspartate beta-hydroxylase domain containing 2)
- AUTS2 (activator of transcription and developmental regulator AUTS2)
- C1QA (complement C1q A chain)
- C1QB (complement C1q B chain)
- C1QC (complement C1q C chain)
- CLEC14A (C-type lectin domain containing 14A)
- CLEC7A (C-type lectin domain containing 7A)
- CLSTN1 (calsyntenin 1)
- COL1A1 (collagen type I alpha 1 chain)
- COL1A2 (collagen type I alpha 2 chain)
- COL3A1 (collagen type III alpha 1 chain)
- COL5A3 (collagen type V alpha 3 chain)
- COL6A3 (collagen type VI alpha 3 chain)
- CTTNBP2 (cortactin binding protein 2)
- CYB5D2 (cytochrome b5 domain containing 2)
- DNAH9 (dynein axonemal heavy chain 9)
- FCER2 (Fc epsilon receptor II)
- FMNL2 (formin like 2)
- FOS (Fos proto-oncogene, AP-1 transcription factor subunit)
- FOSB (FosB proto-oncogene, AP-1 transcription factor subunit)
- GPR34 (G protein-coupled receptor 34)
- HPGD (15-hydroxyprostaglandin dehydrogenase)
- HRH4 (histamine receptor H4)
- IRGM (immunity related GTPase M)
- JCHAIN (joining chain of multimeric IgA and IgM)
- NECTIN1 (nectin cell adhesion molecule 1)
- NOXA1 (NADPH oxidase activator 1)
- SIK1 (salt inducible kinase 1)
- SLC43A3 (solute carrier family 43 member 3)
- SRGAP3 (SLIT-ROBO Rho GTPase activating protein 3)
- THBS1 (thrombospondin 1)
- TNIK (TRAF2 and NCK interacting kinase)
- TUBB6 (tubulin beta 6 class V)
- UAP1L1 (UDP-N-acetylglucosamine pyrophosphorylase 1 like 1)
- UPB1 (beta-ureidopropionase 1)

Study: PMC4065264
